# MP_ABNORMAL_UMBILICAL_VEIN_TOPOLOGY

Organism: Mus musculus
Source: MSigDB 2026.2.Mm, Mammalian Phenotype Ontology

abnormal position of the umbilical vein in relationship to other umbilical cord structures

Members (11):
- Brd2 (bromodomain containing 2)
- Cert1 (ceramide transporter 1)
- H13 (histocompatibility 13)
- Tcf7l2 (transcription factor 7 like 2, T cell specific, HMG box)
- Adcy9 (adenylate cyclase 9)
- Xpnpep1 (X-prolyl aminopeptidase (aminopeptidase P) 1, soluble)
- Atp11a (ATPase, class VI, type 11A)
- B9d2 (B9 protein domain 2)
- Rpgrip1l (Rpgrip1-like)
- 1700067K01Rik (RIKEN cDNA 1700067K01 gene)
- Gm5544 (predicted gene 5544)

Exact source: MP:0013985
